Organism: Rattus norvegicus
Source: miEAA, miRWalk GO mature

microRNAs (3):
- rno-miR-133b-3p
- rno-miR-320-3p
- rno-miR-378a-3p

microRNA set: GO0051054 positive regulation of dna metabolic process
